Organism: Homo sapiens
Source: DGIdb

Targets (5):
- ABCB1 (ATP binding cassette subfamily B member 1): DTC
- ABCC3 (ATP binding cassette subfamily C member 3): DTC
- ABCG2 (ATP binding cassette subfamily G member 2 (JR blood group)): DTC
- CYP2C19 (cytochrome P450 family 2 subfamily C member 19): PharmGKB
- ERVW-4 (endogenous retrovirus group W member 4): inhibitor; ChEMBL

Compound: ETRAVIRINE
